Disease: spondyloepimetaphyseal dysplasia, Genevieve-type
Species: Mus musculus
Database: Alliance of Genome Resources disease annotations
Description: A spondyloepimetaphyseal dysplasia that is characterized by infantile-onset severe developmental delay and skeletal dysplasia, including short stature, premature carpal ossification, platyspondyly, longitudinal metaphyseal striations, and small epiphyses and has material basis in homozygous or compound heterozygous mutation in the NANS gene on chromosome 9q22.
Identifier: DOID:0080576
Synonyms: NANS deficiency; SEMDG; SEMD, Genevieve type
Parent terms: is a autosomal recessive disease; is a spondyloepimetaphyseal dysplasia; is a intellectual disability; is a microcephaly; is a Hirsutism; is a Ataxia
Evidence codes: IEA electronic annotation

Associated genes (1):
- Nans (N-acetylneuraminic acid synthase (sialic acid synthase)): implicated via orthology, IEA based on NANS (Hsa)
